Organism: Saccharomyces cerevisiae S288C
Source: Gene Ontology annotations
Aspect: molecular function
Evidence codes: IBA biological aspect of ancestor; IGI genetic interaction; IMP mutant phenotype

Genes annotated directly (1):
- RPT2 (proteasome regulatory particle base subunit RPT2): enables, IGI with PRE9 PMID:11430818; IMP PMID:11430818; IBA

Genes annotated directly: enables, IBA (5):
RPT4 RPT5 RPT1 RPT6 RPT3

GO term: proteasome-activating activity
Catalysis of the reaction: ATP + H2O = ADP + phosphate, which promotes unfolding of protein substrates, and channel opening of the core proteasome.
Identifier: GO:0036402
Synonyms: ATPase involved in positive regulation of proteasomal protein catabolic process; proteasomal ATPase activity; proteasome-activating ATPase activity
Parent terms: is a polypeptide conformation or assembly isomerase activity; is a ATP-dependent activity
